# glutamate degradation IV

Organism: Mus musculus
Source: MouseCyc, ConsensusPathDB

Genes (4):
- Gad2 (glutamic acid decarboxylase 2)
- Abat (4-aminobutyrate aminotransferase)
- Aldh5a1 (aldhehyde dehydrogenase family 5, subfamily A1)
- Gad1 (glutamate decarboxylase 1)
